Curated Gene Ontology annotations of one organism
Evidence codes: EXP inferred from experiment; IDA direct assay; IEP expression pattern; IGI genetic interaction; IMP mutant phenotype; IPI physical interaction; ISA sequence alignment; ISO sequence orthology; ISS sequence or structural similarity

3-hydroxyphenylacetate 6-hydroxylase activity (molecular function, GO:0047094)
- phacB (3-hydroxyphenylacetate 6-hydroxylase): enables, IMP PMID:17189487

ATP hydrolysis activity (molecular function, GO:0016887)
- atp6 (ATP synthase subunit a): contributes to, IMP PMID:144864

DNA-binding transcription factor activity (molecular function, GO:0003700)
- areB (GATA-type domain-containing protein): enables, IMP PMID:19628561

L-serine O-succinyltransferase activity (molecular function, GO:0160210)
- CysA (Serine O-succinyltransferase): enables, EXP PMID:28581482

NADH dehydrogenase (ubiquinone) activity (molecular function, GO:0008137)
- P03883 (Uncharacterized 25.4 kDa protein in COX3 5'region): contributes to, ISO PMID:2530353

acetylxylan esterase activity (molecular function, GO:0046555)
- AN3294-2 (SGNH hydrolase-type esterase domain-containing protein): enables, IDA PMID:16844780

actin filament binding (molecular function, GO:0051015)
- abpA (AbpA): enables, ISA PMID:18179595

alpha-1,4-glucosidase activity (molecular function, GO:0004558)
- AN0941-2 (Probable alpha/beta-glucosidase agdC): enables, IDA PMID:16844780

alpha-ketoglutarate-dependent xanthine dioxygenase activity (molecular function, GO:0097641)
- xanA (Alpha-ketoglutarate-dependent xanthine dioxygenase xanA): enables, EXP PMID:17429948; enables, EXP PMID:18036331; enables, EXP PMID:15948966

beta-N-acetylhexosaminidase activity (molecular function, GO:0004563)
- nagA (Beta-hexosaminidase): enables, IDA PMID:12450128

cystathionine beta-synthase activity (molecular function, GO:0004122)
- mecA (Cystathionine beta-synthase): enables, IMP PMID:19685245

cytochrome-c oxidase activity (molecular function, GO:0004129)
- cox2 (Cytochrome c oxidase subunit 2): enables, ISS
- cox1 (Cytochrome c oxidase subunit 1): enables, ISS
- cox3 (Cytochrome c oxidase subunit 3): enables, ISS

dioxygenase activity (molecular function, GO:0051213)
- xanA: enables, IDA PMID:18036331; enables, IMP PMID:18036331

endochitinase activity (molecular function, GO:0008843)
- chiB (Endochitinase B): enables, EXP PMID:17119968; enables, EXP PMID:17455791

glucan endo-1,3-alpha-glucosidase activity (molecular function, GO:0051118)
- AN7349-2 (glucan endo-1,3-alpha-glucosidase): enables, IDA PMID:16844780

hexosaminidase activity (molecular function, GO:0015929)
- nagA: enables, IDA PMID:12450128

isocitrate lyase activity (molecular function, GO:0004451)
- mclA (Isocitrate lyase): enables, IDA PMID:11422389

mating-type factor pheromone receptor activity (molecular function, GO:0004932)
- preB (Pheromone receptor PREB): enables, ISO PMID:12949156

methylammonium transmembrane transporter activity (molecular function, GO:0015200)
- mepA (Ammonium transporter): enables, IMP PMID:12455974
- meaA (Ammonium transporter): enables, IMP PMID:12455974

methylisocitrate lyase activity (molecular function, GO:0046421)
- mclA: enables, IDA PMID:11422389; enables, IMP PMID:16151139

phenylacetate 2-hydroxylase activity (molecular function, GO:0018631)
- phacA (Phenylacetate 2-hydroxylase): enables, IMP PMID:10329644

protein serine kinase activity (molecular function, GO:0106310)
- cmkB (Calcium/calmodulin-dependent protein kinase cmkB): enables, EXP PMID:10988293
- cmkC (Calcium/calmodulin-dependent protein kinase kinase cmkC): enables, EXP PMID:10988293

proton-transporting ATP synthase activity, rotational mechanism (molecular function, GO:0046933)
- atp6: contributes to, ISO PMID:6290989

rhamnogalacturonan acetylesterase activity (molecular function, GO:0046575)
- AN10277-3 (Alpha-L-rhamnosidase six-hairpin glycosidase domain-containing protein): enables, IDA PMID:16844780

actin cortical patch (cellular component, GO:0030479)
- abpA: located in, IDA PMID:18179595; located in, ISA PMID:18179595

cell septum (cellular component, GO:0030428)
- csmA (Chitin synthase csmA): located in, EXP PMID:25955346; located in, EXP PMID:15703213

cell tip (cellular component, GO:0051286)
- csmA: located in, EXP PMID:25955346; located in, EXP PMID:15703213

cytoplasm (cellular component, GO:0005737)
- veA (Developmental and secondary metabolism regulator veA): located in, IDA PMID:17163983; located in, IDA PMID:18556559

extracellular region (cellular component, GO:0005576)
- nagA: located in, IDA PMID:12450128
- chiB: located in, EXP PMID:17455791

mitochondrial inner membrane (cellular component, GO:0005743)
- cob (Cytochrome b): located in, ISS
- cox2: located in, ISS
- cox1: located in, ISS
- cox3: located in, ISS

mitochondrion (cellular component, GO:0005739)
- CysA: located in, ISS

nucleoplasm (cellular component, GO:0005654)
- veA: located in, IDA PMID:17163983; located in, IDA PMID:18556559

nucleus (cellular component, GO:0005634)
- laeA (Secondary metabolism regulator laeA): located in, ISS
- veA: located in, IDA PMID:18556559; located in, IDA PMID:20816830

plasma membrane (cellular component, GO:0005886)
- csmA: located in, EXP PMID:25955346; located in, EXP PMID:15703213

proton-transporting ATP synthase complex (cellular component, GO:0045259)
- atp6: part of, ISO PMID:6290989

respiratory chain complex I (cellular component, GO:0045271)
- P03883: part of, ISO PMID:2530353

'de novo' L-methionine biosynthetic process (biological process, GO:0071266)
- mecA: acts upstream of or within, IMP PMID:19685245

D-glucose transmembrane transport (biological process, GO:1904659)
- mstE (Major facilitator superfamily (MFS) profile domain-containing protein): involved in, IMP PMID:16418173

L-cysteine biosynthetic process (biological process, GO:0019344)
- mecA: acts upstream of or within, IMP PMID:19685245

L-leucine catabolic process (biological process, GO:0006552)
- mccA (3-methylcrotonyl-CoA carboxylase biotin-containing subunit): involved in, IMP PMID:11170888

carbohydrate catabolic process (biological process, GO:0016052)
- AN7349-2: involved in, IDA PMID:16844780
- AN0941-2: acts upstream of or within, IDA PMID:16844780

cellular response to blue light (biological process, GO:0071483)
- veA: acts upstream of or within, IPI with AspGD:ASPL0000038700, AspGD:ASPL0000049609 PMID:18291652

cellular response to glucose stimulus (biological process, GO:0071333)
- veA: acts upstream of or within, IDA PMID:20816830

cellular response to red light (biological process, GO:0071491)
- veA: acts upstream of or within, IGI with AspGD:ASPL0000049609 PMID:18291652; acts upstream of or within, IMP PMID:2253875; acts upstream of or within, IPI with AspGD:ASPL0000038700 PMID:18291652

chitobiose catabolic process (biological process, GO:0052781)
- nagA: involved in, IMP PMID:12450128

chromosome segregation (biological process, GO:0007059)
- nimU (Protection of telomeres protein 1): acts upstream of or within, IMP PMID:14657278

conidium formation (biological process, GO:0048315)
- veA: acts upstream of or within, IMP PMID:5857597

establishment of cell polarity (biological process, GO:0030010)
- abpA: acts upstream of or within, ISA PMID:18179595

lactose metabolic process (biological process, GO:0005988)
- bgaD (Lactase): acts upstream of or within, IMP PMID:22445777

mitochondrial electron transport, NADH to ubiquinone (biological process, GO:0006120)
- P03883: acts upstream of or within, ISO PMID:2530353

negative regulation of conidium formation (biological process, GO:0075308)
- veA: acts upstream of or within, IMP PMID:2076818; acts upstream of or within, IMP PMID:2253875; acts upstream of or within, IMP PMID:14665453

negative regulation of o-orsellinic acid biosynthetic process (biological process, GO:1900699)
- veA: acts upstream of or within, IMP PMID:23841751

negative regulation of penicillin biosynthetic process (biological process, GO:1900197)
- veA: acts upstream of or within, IMP PMID:17375284

negative regulation of transcription by RNA polymerase II (biological process, GO:0000122)
- areB: acts upstream of or within, IMP PMID:19628561

pectin catabolic process (biological process, GO:0045490)
- AN10277-3: involved in, IDA PMID:16844780

penicillin biosynthetic process (biological process, GO:0042318)
- phacA: acts upstream of or within, IMP PMID:10329644
- veA: acts upstream of or within, IMP PMID:14665453

penicillin metabolic process (biological process, GO:0042316)
- veA: acts upstream of or within, IMP PMID:17375284

phenylacetate catabolic process (biological process, GO:0010124)
- phacA: acts upstream of or within, IMP PMID:10329644

pheromone response MAPK cascade (biological process, GO:0071507)
- preB: acts upstream of or within, ISO PMID:12949156

positive regulation of DNA-templated transcription (biological process, GO:0045893)
- areA (AREA): involved in, IMP PMID:16467464

positive regulation of penicillin biosynthetic process (biological process, GO:1900198)
- veA: acts upstream of or within, IMP PMID:14665453

positive regulation of sexual sporulation resulting in formation of a cellular spore (biological process, GO:0043941)
- veA: acts upstream of or within, IMP PMID:2076818; acts upstream of or within, IMP PMID:12223191; acts upstream of or within, IMP PMID:14665453

positive regulation of sterigmatocystin biosynthetic process (biological process, GO:0010914)
- veA: acts upstream of or within, IMP PMID:14665453; acts upstream of or within, IMP PMID:18556559

propionate catabolic process (biological process, GO:0019543)
- mclA: acts upstream of or within, IMP PMID:16151139

proton motive force-driven ATP synthesis (biological process, GO:0015986)
- atp6: acts upstream of or within, ISO PMID:6290989

regulation of mitotic nuclear division (biological process, GO:0007088)
- nimU: acts upstream of or within, IMP PMID:14657278

regulation of secondary metabolite biosynthetic process (biological process, GO:1900376)
- veA: acts upstream of or within, IMP PMID:14665453

sexual sporulation resulting in formation of a cellular spore (biological process, GO:0043935)
- veA: acts upstream of or within, IMP PMID:2076818

sporocarp development involved in sexual reproduction (biological process, GO:0000909)
- preB: acts upstream of or within, IMP PMID:15341643

starch metabolic process (biological process, GO:0005982)
- AN0941-2: acts upstream of or within, IEP PMID:17031028

sterigmatocystin biosynthetic process (biological process, GO:0045461)
- veA: acts upstream of or within, IMP PMID:18556559

transsulfuration (biological process, GO:0019346)
- mecA: acts upstream of or within, IMP PMID:19685245

urate biosynthetic process (biological process, GO:0034418)
- xanA: acts upstream of or within, IMP PMID:15948966

xanthine catabolic process (biological process, GO:0009115)
- xanA: acts upstream of or within, IDA PMID:18036331; acts upstream of or within, IMP PMID:18036331

xylan catabolic process (biological process, GO:0045493)
- AN3294-2: acts upstream of or within, IDA PMID:16844780

Organism: Aspergillus nidulans
